# anus neoplasm

Organism: Homo sapiens
Source: Harmonizome dataset DISEASES Text-mining Gene-Disease Association Evidence Scores
Set type: disease
Association: gene-disease associations from automated text-mining of biomedical literature
Measurement: association by text-mining

Genes (7):
- APOLD1 (apolipoprotein L domain containing 1)
- RORC (RAR related orphan receptor C)
- SETD1A (SET domain containing 1A, histone lysine methyltransferase)
- IARS1 (isoleucyl-tRNA synthetase 1)
- CDX2 (caudal type homeobox 2)
- CDKN2A (cyclin dependent kinase inhibitor 2A)
- CCND1 (cyclin D1)
